Set: Fetal Kidney
Species: Homo sapiens
Database: Harmonizome dataset Roadmap Epigenomics Cell and Tissue DNA Methylation Profiles
Set type: cell type or tissue
Association: gene-cell type or tissue associations by differential methylation of gene across cell types and tissues
Measurement: DNA methylation by bisulfite sequencing, MeDIP-seq, or MRE-seq

High dna methylation (356):
NXF5, LOC654841, GABRA3, SFSWAP, CENPI, ARHGAP42, DNAAF4-CCPG1, SLC16A7, MCTP2, CRACD, TGFBR3, CAPN10, PCGF2, IRF8, TAF5, PCGF3, CHDH, XCR1, DNAH7, DNM3, MAPK9, OTUD7A, ZNF384, ATP6V1E1, RNF113B,
IL37, HILPDA, CEL, XAB2, CNDP1, OXER1, PARP4, ARMC8, HYAL3, SLC24A3, RIF1, AGK, TMEM101, WDR33, SHROOM3, PIP5K1C, PTPRG, GOLGA3, OCA2, MMP23A, LOC100507377, PARS2, RABEP2, CDKAL1, POLQ,
RAPGEF6, LEF1, GRM8, EDIL3, PGAM1P5, STAC, KIAA0319L, DOHH, ATG7, OIP5, IGHE, AGPAT4, RNF115, BEND2, DNAAF4, PCYT2, ANKRD17, TMX3, TBL3, SMCO4, GREB1, GARNL3, NPAP1, PITRM1-AS1, RAB7A,
SEPTIN4, ZSCAN25, CHRNA7, CELSR2, CBY2, CYFIP1, TRIM16L, GFOD1, KDM4D, XRRA1, PALM2AKAP2, COL24A1, NLGN4Y, EXD2, PIMREG, TUBGCP2, MR1, PRPF8, TBX10, MYEOV, CPT1A, SUMF2, URGCP, SMAP1, POLD2,
CFAP276, TOX3, TRIM56, SHC3, NME7, SQOR, HSD17B6, GPR142, MGC16025, LINC00616, LINC00929, HAGH, RMP64, TM9SF4, ZNF558, TNC, DCLK1, FAAH2, SPACA9, MAP3K7CL, ARHGAP18, TESK2, DLG2, ERC2, PTPRS,
WHR1, GALNTL5, EXOG, SENP2, RASSF6, RTP1, THOP1, LINC00333, ZNF691, CNNM4, OFCC1, ZPLD1, MCAT, CPLANE2, TMEM135, HGS, TMEFF1, POLR3F, HDGFL2, NLRC3, TUSC3, DHRS11, EIF3A, NQO1, PKD1L1,
UBE2F-SCLY, NTRK3, SORCS1, SNIP1, TPST1, CLBA1, BMPR1B, POP4, NCLN, MSANTD3-TMEFF1, AXDND1, ANGPTL7, PEX3, PRICKLE3, ARHGAP5, ADAT2, LIPG, CEP57, PDS5B, METTL9, PRMT2, URGCP-MRPS24, PLS3, SURF6, CDCP1,
ADAMTSL1, ZSCAN12, OR8S1, KCNK13, POLD1, USP12, UBE2F, DENND11, CSNK1A1L, TRPC4AP, HELZ2, SURF4, PAQR8, XYLT1, LOC643441, TRIM2, AKAP8L, CCDC97, HUWE1, TNRC6B, ABRA, PKM, NDST2, ZNF677, LOC400684,
ALDH4A1, LRRC55, GP9, TMEM38A, NOS1AP, KIFAP3, CYP51A1, YPEL1, PHLPP2, BCL11A, ANKLE2, ZNF670-ZNF695, STAM2, PPFIA1, FANCA, RABEP1, AP3D1, SCP2, SOSTDC1, FAM120B, AIRIM, GALNT11, RNF130, BRPF3, TCFL5,
AGL, BIN3, PI4K2A, SLIRP-OT1, SHISA6, ADH5, LDB1, ZNF286A, ABCC1, SAFB2, ARMH3, LOC100131635, BMPR1A, TNPO2, PACRG-AS1, IGHMBP2, SNED1, LMTK2, SERPINA10, INCA1, FBXL7, PBX3, DNMBP, IL1RAPL2, TFDP2,
CNGB3, IL36B, FRS2, CDH13, ARHGEF18, NDOR1, SLIT1, MIR4297, SNX19, RECQL, LCLAT1, KRAS, SERTAD2, ASB1, FER, FLT1, DYNC2H1, RMDN3, NOP53, TSPAN5, CASS4, UBR7, CX3CL1, RGPD8, MIR4648,
PTN, TPCN2, PRR14L, ZNF865, SMPD4, SARS2, C20orf203, KNCN, KIAA0825, JRK, KRT79, PSMD1, PCDH15, SRSF11, BCL6, CCNF, UGGT2, NETO1, GAL3ST4, PCBP1-AS1, DYNC2I1, COL4A6, ULK4, LINC00698, AARD,
RAB11FIP2, ZNF236, EDEM2, IGHD, GRID1-AS1, TBL1XR1, ABCA2, CYBA, RNF170, TOGARAM1, STAT2, OR2G6, SSRP1, PLA2G4A, MACF1, CISD2, USP33, PRSS38, KLK1, MPEG1, SPTLC2, RBMXL3, ZNF83, LINC00639, SDHAF3,
ACTR1B, SLC6A17, ING1, PANX2, RNF157, TMEM129, AIFM2, WHAMMP3, DYNLRB1, MORC2, VSTM4, SNAPC4, PDPR, PRPF31, RGS7, FRS3, ADGRF3, ZBTB35, YLPM1, UCKL1, DNAH14, TPD52L2, ANKRD27, SPEN, PCDH9,
DHX34, FUT8, RNF144B, MIR924HG, RAD1, SPAG16

Low dna methylation (638):
FGF9, GOLGA6B, RFX5, FGD5-AS1, ZNF687, HSDL1, LOC100130093, FCRLB, MARS2, RNF214, JRKL, TXNRD3, FGD5, ADD3, GPR4, KLHDC1, RASSF7, PRELID1, PIN4, MCHR2, DTD1, FGL1, RAB33A, MED7, ZNF641,
AIDA, TRIM9, TBXT, BROX, SETD9, MOSPD3, VWC2, ELF5, DDX11, VENTX, PPDPF, ZNF587, KIF12, IFNAR2, STX11, TYMP, IFI27, SNHG6, SH2D7, PRAF2, ITGA1, PELO, HIPK4, MT1G, LOC100288748,
BCL2L2, P2RY12, TCEAL2, SLC16A3, ZNF24, DRC3, SLAIN2, THBS4, TAF7L, SFXN1, ZNF66, ZBTB8B, CENPVL1, NFKBIE, SKA2, TNFRSF18, GNE, SLC71A3P, TRIM4, PAF1, RAPGEF5, OXCT1, ZNF562, KCNMB4, PJA1,
P3H1, C1orf50, POLR2I, DLX2, SLC38A5, PURB, RAET1L, SLITRK2, CTC1, MAPT-IT1, MACROD1, RPGR, DNAJC15, TRPM3, CACNG6, RAD21, RAD21-AS1, PIGZ, MYO6, CDX4, NAGS, LHFPL4, IL22RA1, XKR5, RBP4,
ACOX2, HES2, CCDC197, LOC100289656, RTL6, DDAH2, BEX5, SSTR1, UPK3B, SLC60A1, DPYD, LANCL3, TPTE2P1, PMS2, CD82, ANKRD26, ACCS, KCNJ3, DPYD-AS1, ZNF415, ACP1, GATA1, ZNF454, MRO, CFAP161,
CTSO, CALCB, LAPTM4B, NOVA2, BOLA1, ARHGDIG, SLFNL1, SLFNL1-AS1, MIR22HG, HDGFL3, NHLH1, KRT4, FANCC, GCK, SPAG11B, PBLD, NBL1, TH, ZC3H13, LINC00319, ASPSCR1, ZNF302, CYP19A1, HSPB9, CELF1,
CELF6, TRPM4, GPRASP3, SNAI3-AS1, C1RL-AS1, CYTH3, PIP4K2A, CDH23, PDGFA, CCDC17, ENC1, CHSY3, PLEK2, COL27A1, MMP23B, RNF212, GUCY2D, EGR2, WNT10B, PIP4P1, CD58, UTS2B, PHPT1, AJAP1, MSN,
CTRB2, TNFRSF13C, GJC2, CCND1, SLCO5A1, GLTPD2, DTD2, STOM, RNF144A, PIWIL1, FAIM, CCDC50, GLRX3, KPNB1, CACNA2D4, RNF223, ARHGEF16, ZBTB11-AS1, ATP11A, FRRS1L, ADRB3, LAMTOR5, PLBD2, UNC13C, LINC00870,
STARD7, PCDHB16, TF, ATXN8OS, RASSF10, SBSPON, NENF, GYG1, NHERF2, ZNF813, SH2D1A, LMLN, LRMDA, HM13-AS1, GPT, SIGLEC15, RAMP2, AADACL4, GTF3C6, SDR42E1, FAHD1, CALHM3, NCAPH2, MST1L, CLCF1,
C1QTNF1, SPPL2A, VPS9D1, UPF3B, ZER1, IKBKG, NPY5R, SERF2-C15ORF63, LOC100505622, SULF1, RNF217, SEZ6, HSPA2, ZNF835, GSTM3, DLX6-AS1, UPRT, SERPINB5, ALDH1A2, STK35, CCK, PRDM16, ZC3H12D, TMPRSS6, ZIC2,
CRTC1, MIR4673, RRAS, ZBED3-AS1, DNAAF11, CD248, SLC25A20, INGX, ACTR3C, MOGAT3, RNF103, SMG6, THSD1, ARFGAP3, CHGA, BGN, CHAD, CAMTA2, TSKU, LINC00667, LOC286059, STRA6, AMIGO3, EGFLAM, GPR173,
LRRN4CL, CYGB, STC2, STAG3L1, GLIPR1L2, ZNF639, PPP1R3G, ST6GAL1, USP27X, SPARC, KRT39, TSPAN12, PALS2, KLF8, EDA, LOC389705, ELN, ANKRD9, RNF220, ARHGAP22, SNRNP27, ABCC13, RHOV, CYP24A1, LGALS3BP,
KLRG2, LINC00636, GATA5, ITPRIPL2, ATP6V0CP3, LOC653160, SNX20, RFK, KRT71, MFHAS1, SLC75A1, ASTE1, PNPLA2, TCF20, NLN, SLC9A3-OT1, CELSR3, FA2H, ZNF667, CENPB, SLC6A15, S1PR2, TCERG1L, MTMR9, ZSCAN5B,
SECTM1, GNG7, NECAB2, EBP, SCGB1B2P, TGFB3, CAPN13, ZNF252P-AS1, EFCC1, SEPTIN8, LRRC15, SCUBE1, LMAN1L, GHDC, POGK, PIGA, A1BG-AS1, PWWP2B, ZNF300, IFRD1, KPNA1, RAMP2-AS1, ST3GAL5, NECTIN4, CNTN1,
CLDN18, MCTP1, ACVRL1, MTUS2-AS1, MASP2, TPPP3, NGF, ABCA4, ATP8B3, ZNF837, SETD7, BEAN1, MORN1, CELA3A, CCDC144CP, OFD1, MIR548D2, TIFA, MIR548AA2, HNRNPH3, MIR1281, SYT15, DDX27, BEND6, RTN4RL1,
TOB2, GFRA3, FIBCD1, H19, FBLN1, SPACA3, MYLK3, ASB2, TSSK6, MLF2, ZFAND2B, CCM2L, PDILT, PHF19, CADM1, PEBP4, KLF9, CHRFAM7A, DAO, ESPN, IER5L, C8orf82, GALNT1, CMPK1, DUOXA1,
NUTM2G, FGF13, TSPAN17, LINC00111, C14orf180, MYOF, KCNK5, EHD2, ZNF831, LINC00840, PPP4R3A, MIR5703, PROKR2, ZNF473CR, GMCL2, CCNJ, BATF3, WNT5B, TBC1D22B, MAPK11, LOC647323, SIAH3, HTR3A, KCTD10, LOC644554,
CLHC1, GALNT18, TSC22D3, CTU1, NR0B1, SLC35G1, LINC00880, HOXD10, LRRC34, PRELID2, CBLN2, ASNS, C16orf82, ZNF688, ILDR2, LOC100507156, LOC644189, SPEF1, SRPK3, SRD5A2, MVP, TCEAL1, BRCC3, C1orf198, SHB,
RAP1GAP2, LCK, LCN15, NTRK2, ALPL, KALRN, BHMT2, DDX24, CIMAP2, ZNF765, TLR2, PHTF1, PCDH19, TSPYL2, MLEC, ABCF2, PARVA, C1QTNF4, CNEP1R1, MIR200B, ABLIM3, AKAP19, CALML3, RACGAP1, HOXC9,
COPE, SRRM4, UMOD, MAG, SLC37A1, GALC, SLC25A29, LAMP2, BAIAP2-DT, SUFU, AQP3, MYO3A, RPL36, LEP, DSC3, APRT, ATXN2L, ZMYM1, SNX29, ESRRB, HLA-DQB1, NAXD, SH2D4A, NHSL2, PECR,
GCSAML, MCF2, TMEM216, ARL16, KCNAB2, LOC100996255, ZCCHC18, LINC00839, RBMX2, LINC00163, CDK20, HSF4, IRF2BP1, KCNQ1, GBGT1, MT2A, PALM, CACNA2D2, ZPBP2, ALOX5AP, CCDC81, RANBP3, CNP, HDAC11, CTRB1,
SOX7, SLC22A14, ACSF2, ACTL7B, RAP1GAP, MEGF11, LINC02716, TSPAN18, SUGT1P4-STRA6LP-CCDC180, MARK1, LPAR3, CGRRF1, APOBR, GPR157, TPBG, GBA1, PAK6-AS1, CDC50B, RLIM, BEX1, PAXBP1, GTF2H4, HHIP-AS1, DSCAML1, SAP25,
FOXE3, MUC1, NEU2, IL21R-AS1, TPSAB1, TDRD5, LOC283335, AGXT2, TMA7, MMEL1, LPIN2, ZBTB4, FCHO1, SH2B2, MYCBP2, GIPC2, MRPL54, CACNA1F, DENND6B, PMEPA1, ADCY1, LGI4, MROH6, FGF1, RHBDL1,
NDUFAF4, WFDC1, HAS3, KAT6A, F8A1, MAP3K7, DEXI, BAMBI, ANKRD20A19P, ZNF3, PPP4R2, TRADD, IZUMO2, FOXS1, REEP6, HYAL2, SLC30A2, CLDN19, ENO4, DUSP15, SCARF1, SCTR, DCAF10, SAMD3, CNR2,
SOHLH1, SMIM10, RNF207, PRR23B, ANKRD50, LAMA3, FBXL2, CHADL, MFAP4, EMD, KRT10-AS1, MIOX, COL4A5, NR2F6, DUOXA2, KRT10, TUBB8, MEFV, FAM89A, NSMCE4A, NTN1, H2BP1, MRPS23, TLE3, ZNF726,
NPB, SLC67A1, PROSER2-AS1, TRHDE-AS1, ADGRA1, COQ2, PHYHIP, NEXMIF, LOC100128682, FANCE, HPN, MYCBPAP, TRIM29
